Organism: Bos taurus
Source: Gene Ontology annotations
Aspect: biological process
Evidence codes: IEA electronic annotation

Genes annotated directly (1):
- FOXF1 (forkhead box F1): involved in, IEA

Further genes annotated to more specific terms (31):
ABCA3 BAG6 BLOC1S6 BMP4 BMPR2 CCDC40 CEBPA CHI3L1 CLDN18 CTSH DNAAF1 FGF10 FGF7 FOXJ1 GRHL2 IGFBP5 LOXL3 MMP14 NFIB NPHP3 PKD1 PKDCC PROX1 RAB3A RCN3
SFTPD STRA6 TBX2 TCF21 WNT5A YWHAZ

GO term: respiratory tube development
The process whose specific outcome is the progression of the respiratory tube over time, from its formation to the mature structure. The respiratory tube is assumed to mean any tube in the respiratory tract.
Identifier: GO:0030323
Parent terms: is a tube development; is a animal organ development
Child terms with annotated genes: lung development (32); bronchiole development (1)
